Gene set: hsa-miR-2277-5p
Species: Homo sapiens
Database: Harmonizome dataset TargetScan Predicted Conserved microRNA Targets
Link: http://www.targetscan.org/cgi-bin/targetscan/vert_70/targetscan.cgi?mirg=hsa-miR-2277-5p
Set type: microRNA
Association: target gene-microRNA associations predicted using conserved miRNA seed sequences
Measurement: association by computational motif search

Genes (12):
SOX12 CLYBL CCNP SSTR1 PITX1 NPAS4 NNAT POU3F1 CTC1 LINC01465 NFIX ONECUT2
